Organism: Gallus gallus
Source: Gene Ontology annotations
Aspect: biological process
Evidence codes: IEA electronic annotation

Genes annotated directly (2):
- MIF4GD (MIF4G domain containing): involved in, IEA
- EIF3D (eukaryotic translation initiation factor 3 subunit D): involved in, IEA

GO term: cap-dependent translational initiation
The process where the cap structure, composed of a 7- methylguanosine (m7G) group and associated cap-binding proteins, located at the 5' end of an mRNA molecule, which serves as a molecular tag that marks the spot where the 40S ribosomal subunit, is recruited and will then scan in a 5' to 3' direction until an AUG codon is encountered in an appropriate sequence context to initiate mRNA translation.
Identifier: GO:0002191
Parent terms: is a cytoplasmic translational initiation
